Organism: Homo sapiens
Source: Harmonizome
curated annotations of genes with biological processes

## enzyme active site formation via l-cysteine sulfinic acid
The oxidation of peptidyl-cysteine to form peptidyl-L-cysteine sulfinic acid. (Gene Ontology, GO_0018323)
Genes: PARK7

## regulation of mitochondrial electron transport, nadh to ubiquinone
Any process that modulates the frequency, rate or extent of mitochondrial electron transport, NADH to ubiquinone. (Gene Ontology, GO_1902956)
Genes: DNAJC15, PARK7, PINK1, SNCA

## arachidonic acid metabolite production involved in inflammatory response
The synthesis or release of products of arachidonic acid metabolism following a stimulus as part of an inflammatory response, resulting in an increase in their intracellular or extracellular levels. (Gene Ontology, GO_0002538)
Genes: ALOX5

## connective tissue growth factor biosynthetic process
The chemical reactions and pathways resulting in the formation of CTGF, produced by human umbilical vein endothelial cells and by skin fibroblasts after activation with TGF-beta. (Gene Ontology, GO_0045189)
Genes: IL4

## negative regulation of tau-protein kinase activity
Any process that stops, prevents or reduces the frequency, rate or extent of tau-protein kinase activity. (Gene Ontology, GO_1902948)
Genes: SORL1

## positive regulation of protein phosphatase type 2b activity
Any process that activates or increases the activity of the enzyme protein phosphatase type 2B. (Gene Ontology, GO_0032514)
Genes: AKAP6

## regulation of collateral sprouting in absence of injury
Any process that modulates the frequency, rate or extent of collateral sprouting in the absence of injury. (Gene Ontology, GO_0048696)
Genes: SPART, WNT3, WNT3A

## regulation of antibacterial peptide production
Any process that modulates the frequency, rate, or extent of antibacterial peptide production. (Gene Ontology, GO_0002786)
Genes: NOD2

## endocytosis involved in viral entry into host cell
Any endocytosis that is involved in the uptake of a virus into a host cell. (Gene Ontology, GO_0075509)
Genes: CAV1, CAV2, EPS15

## positive regulation of histone h3-k36 methylation
Any process that activates or increases the frequency, rate or extent of the covalent addition of a methyl group to the lysine at position 36 of histone H3. (Gene Ontology, GO_0000416)
Genes: PAXIP1

## positive regulation of amyloid precursor protein catabolic process
Any process that activates or increases the frequency, rate or extent of amyloid precursor protein catabolic process. (Gene Ontology, GO_1902993)
Genes: CLU, GSAP, LRRTM3, PICALM

## positive regulation of camp-dependent protein kinase activity
Any process that activates or increases the frequency, rate or extent of cAMP-dependent protein kinase activity. (Gene Ontology, GO_2000481)
Genes: ADIPOQ, ATP2B4, RAPGEF2, SIRT1

## smoothened signaling pathway involved in ventral spinal cord interneuron specification
The series of molecular signals initiated by binding of a ligand to the transmembrane receptor smoothened in a precursor cell in the ventral spinal cord that contributes to the commitment of the precursor cell to an interneuron fate. (Gene Ontology, GO_0021775)
Genes: GLI2, GLI3, SUFU

## translocation of peptides or proteins into host
The directed movement of peptides or proteins produced by an organism to a location inside its host organism. The host is defined as the larger of the organisms involved in a symbiotic interaction. (Gene Ontology, GO_0042000)
Genes: TCP1

## proline transmembrane transport
The directed movement of proline, pyrrolidine-2-carboxylic acid, across a membrane by means of some agent such as a transporter or pore. (Gene Ontology, GO_0035524)
Genes: SLC1A4, SLC36A1, SLC36A2, SLC36A3, SLC6A15

## positive regulation of gamma-delta t cell differentiation
Any process that activates or increases the frequency, rate or extent of gamma-delta T cell differentiation. (Gene Ontology, GO_0045588)
Genes: LCK, NCKAP1L, STAT5A, STAT5B, SYK

## histone h2b conserved c-terminal lysine deubiquitination
A histone deubiquitination process in which a ubiquitin monomer is removed from a conserved lysine residue in the C-terminus of histone H2B. The conserved lysine residue is K119 in fission yeast, K123 in budding yeast, or K120 in mammals. (Gene Ontology, GO_0035616)
Genes: USP15, USP49

## induction by symbiont of defense-related host nitric oxide production
The activation by an organism of the production of nitric oxide as part of the defense response of the host organism. The host is defined as the larger of the organisms involved in a symbiotic interaction. (Gene Ontology, GO_0052063)
Genes: TLR2

## conversion of ds sirna to ss sirna involved in rna interference
The process in which double-stranded siRNA molecules are converted to single-stranded siRNAs; required for the formation of a mature RITS complex during RNA interference. (Gene Ontology, GO_0033168)
Genes: DICER1

## ventral spinal cord development
The process whose specific outcome is the progression of the ventral region of the spinal cord over time, from its formation to the mature structure. The neurons of the ventral region of the mature spinal cord participate in motor output. (Gene Ontology, GO_0021517)
Genes: DAB1, GLI2, LHX1, RELN, VLDLR

## mitochondrial electron transport, succinate to ubiquinone
The transfer of electrons from succinate to ubiquinone that occurs during oxidative phosphorylation, mediated by the multisubunit enzyme known as complex II. (Gene Ontology, GO_0006121)
Genes: SDHAF2

## positive regulation of neutrophil differentiation
Any process that activates or increases the frequency, rate or extent of neutrophil differentiation. (Gene Ontology, GO_0045660)
Genes: IKZF1

## serotonin secretion involved in inflammatory response
The regulated release of serotonin by a cell as part of an inflammatory response. (Gene Ontology, GO_0002442)
Genes: FCER1G, P2RX1, SYK

## regulation of opioid receptor signaling pathway
Any process that modulates the frequency, rate or extent of opioid receptor signaling pathway. (Gene Ontology, GO_2000474)
Genes: PPP1R9B, SYP

## positive regulation of calcium:sodium antiporter activity
Any process that activates or increases the frequency, rate or extent of calcium:sodium antiporter activity. (Gene Ontology, GO_1903281)
Genes: ATP1B1, SLC9A1

## post-embryonic camera-type eye morphogenesis
The process in which the anatomical structures of the eye are generated and organized during post-embryonic development. (Gene Ontology, GO_0048597)
Genes: BAK1, BAX, HMGN1

## regulation of apoptotic process involved in outflow tract morphogenesis
Any process that modulates the frequency, rate or extent of apoptotic process involved in outflow tract morphogenesis. (Gene Ontology, GO_1902256)
Genes: FOXC1, FOXC2

## positive regulation of proteasomal ubiquitin-dependent protein catabolic process involved in cellular response to hypoxia
Any positive regulation of proteasomal ubiquitin-dependent protein catabolic process that is involved in a cellular response to hypoxia. (Gene Ontology, GO_2000777)
Genes: PLK3, SIRT2

## regulation of rubidium ion transmembrane transporter activity
Any process that modulates the frequency, rate or extent of rubidium ion transmembrane transporter activity. (Gene Ontology, GO_2000686)
Genes: CAB39, OXSR1, STK39, WNK3

## response to prostaglandin f
Any process that results in a change in state or activity of a cell or an organism (in terms of movement, secretion, enzyme production, gene expression, etc.) as a result of a prostagladin F stimulus. (Gene Ontology, GO_0034696)
Genes: EDN1, YY1


Collection: GO Biological Process Annotations
